Set: UM-UC-10
Species: Homo sapiens
Database: Enrichr library DepMap CRISPR GeneDependency CellLines 2023
Set type: genes whose CRISPR knockout reduces the fitness of a cancer cell line
Resource: https://depmap.org/

Genes (203):
ABCA4, ACACA, ADAMTSL4, AGAP9, ALG10B, AMY2A, ARHGEF7, ARID2, ARMC5, ASCC3, ATIC, ATP5MC2, BARD1, BET1, BIRC2, BIRC6, BRAT1, BRCA1, BRCA2, BRMS1, BTAF1, C18ORF21, C1D, C2CD4D, CAD,
CAND1, CARM1, CCDC12, CDC25A, CERS2, CHTOP, CIMAP3, CIRSR, CITED4, COASY, COG4, COG7, COIL, COL7A1, CRK, CUL2, DCTN1, DDN, DDX1, DHODH, DHX35, DICER1, DIDO1, DNAJC19, E2F3,
ECM1, EGFR, EHMT2, ELMO2, ENO1, ENSA, EPOP, ERBB2, EXOC8, EXTL2, FAM25A, FAM50A, FCHO2, FERMT2, FOSL1, GABPB2, GJA3, GMNN, GOLGA6L6, GOLGA8M, GOLGA8R, GPATCH1, HAPLN2, HECTD1, HJV,
HK2, HNRNPA1, ILK, IMPDH2, INHBE, INTS14, IPPK, ITPA, KATNB1, KIAA1143, KNTC1, KRABD5, KRT33A, KRTAP13-3, KRTAP19-3, KRTAP19-6, LARP1, LEMD2, LENG1, LEO1, LGALS9, LIN54, LYSMD1, MATR3, MCMBP,
MED7, METTL1, MIOS, MON2, MRPL9, MYBL2, NACA2, NASP, NCKAP1, NFRKB, NFYA, NPEPPS, NRDC, NSMCE1, NSMCE2, NUP35, NUP58, OR4C46, OR4K1, OR4N2, ORC3, PALB2, PC, PDCL3, PFAS,
PGBDF, PGLYRP3, PIK3R4, PLA2G12A, PNISR, POGZ, POLR1D, PRCC, PRDM10, PRUNE1, PSMD9, PSMG1, PTAR1, PTK2, PXN, RAB10, RB1CC1, RCOR1, RELA, RHOA, RNF123, RNF31, RSRC2, SAP130, SCNM1,
SDHAF2, SETD2, SINHCAF, SLC25A38, SLC2A1, SMARCA4, SMS, SNRNP48, SOX4, SPAG5, SPPL3, SREBF1, SSBP3, STARD7, STRIP1, STX4, STXBP3, SURF4, SVBP, TACC3, TADA2A, TAF13, TBL1XR1, TEAD3, TIPE2,
TKT, TM9SF3, TMEM41B, TRAF2, TRIM43, TRIT1, TSC22D2, TSLIG3B, TSPYL5, UBA5, UBE2H, UGCG, UMPS, UNC50, USE1, USP1, UTP14A, UXS1, VCF2, WDR26, WDR73, YEATS2, ZC3H13, ZFX, ZNF236,
ZNF687, ZNHIT1, ZRANB2
